Organism: Dictyostelium discoideum
Source: Gene Ontology annotations
Aspect: molecular function
Evidence codes: IBA biological aspect of ancestor; IEA electronic annotation; ISS sequence or structural similarity

Genes annotated directly (1):
- qprt: enables, IEA; ISS; IBA

GO term: nicotinate-nucleotide diphosphorylase (carboxylating) activity
Catalysis of the reaction: CO2 + diphosphate + nicotinate D-ribonucleotide = 5-phospho-alpha-D-ribose 1-diphosphate + 2 H+ + quinolinate.
Identifier: GO:0004514
Synonyms: nicotinate-nucleotide pyrophosphorylase (carboxylating) activity
Parent terms: is a pentosyltransferase activity
